Gene set: GOBP_PROTEIN_LOCALIZATION_TO_GOLGI_MEMBRANE
Species: Homo sapiens
Database: MSigDB 2026.2.Hs, GO biological process
Description: protein localization to Golgi membrane
Exact source: GO:1903292

Members (9):
ARF1, RAB41, ARL5C, RAB6C, ARL5B, RAB6B, RAB6D, ARL5A, RAB6A
